microRNA set: Capns1
Species: Mus musculus
Database: miEAA, miRTarBase mature

microRNAs (3):
- mmu-let-7b-5p
- mmu-miR-149-5p
- mmu-miR-136-5p
